Organism: Candida albicans SC5314
Source: Gene Ontology annotations
Aspect: molecular function
Evidence codes: ISM sequence model; ISS sequence or structural similarity

Genes annotated directly (1):
- tL(UAG)1mt: enables, ISM PMID:9023104; ISS PMID:15449175

GO term: CUA codon-amino acid adaptor activity
A triplet codon-amino acid adaptor activity that recognizes a CUA codon.
Identifier: GO:0033419
Synonyms: CTA codon-amino acid adaptor activity
Parent terms: is a triplet codon-amino acid adaptor activity
